# spermidine metabolic process

Organism: Drosophila melanogaster
Source: Gene Ontology annotations
Aspect: biological process
Evidence codes: IBA biological aspect of ancestor

The chemical reactions and pathways involving spermidine, N-(3-aminopropyl)-1,4-diaminobutane.

Genes annotated directly (1):
- Dhps (Deoxyhypusine synthase): involved in, IBA

Further genes annotated to more specific terms (4):
CG4210 CG8032 SamDC SpdS

Identifier: GO:0008216
Synonyms: spermidine metabolism
Parent terms: is a polyamine metabolic process
Child terms with annotated genes: spermidine biosynthetic process (2); spermidine catabolic process (2)
